Organism: Sus scrofa
Source: miEAA, GO Annotations indirect mature

microRNAs (1):
- ssc-miR-130b-3p

microRNA set: negative regulation of gene expression (GO:0010629)
